ZNF131 (zinc finger and BTB domain containing 35)
Homo sapiens, DoRothEA, low-confidence levels D and E

Confidence scale: A (highest, curated) to E (lowest, predicted from motifs or co-expression)

Confidence E, positive mode of regulation (664):
NEK4, CFAP97, NUP54, SLC25A32, AMMECR1L, PSPC1, NOM1, RMP64, MTF1, FBXO45, PRMT3, FAM91A1, PANK3, ACTL6A, FASTKD2, NOL11, SMNDC1, DCLRE1C, ZNF26, GOSR1, TDG, NSMAF, NSRP1, TMEM237, G2E3,
ZNF567, CHUK, PUM2, OTUD6B, LRRC58, MALT1, STK4, CNOT9, SKIL, AP4E1, ODF2, UBP1, ZNF394, DCAF17, CHSY1, CDC40, ODR4, NCBP1, FNTA, SLC30A5, ZNF317, ZNF280C, KLHL18, FBH1, CUL2,
NUP153, OXSR1, ZCCHC8, GTF2B, WDR26, SLC25A17, NAA15, ATXN7L3, DENR, GORAB, EDRF1, ZNF263, ATL2, ZBTB24, ZC3H8, PCF11, GTF2H1, PRPF38A, PAPOLA, GTPBP10, MCM9, SMAD2, ICE1, BTBD10, BCLAF1,
NUP35, ACTR5, NGLY1, PRPF40A, TRAPPC6B, SCLT1, UIMC1, ZBTB11, FOXJ3, ZNF24, NCK1, SOCS4, PRKD3, SPAG1, EIF2B1, PBRM1, DIS3, SEH1L, FIP1L1, EPC2, TPP2, MAK16, HPS5, POM121C, RNF138,
ZNF318, PRP4K, PATL1, BRD2, SUZ12, YTHDC1, ISG20L2, PRELID3B, RPL7L1, CYLD, BRMS1L, UTP6, ZCCHC14, BRD1, PUS7, USP42, DDX46, CCDC59, CTCF, SCYL2, SRSF7, RINT1, SUPV3L1, RLIG1, ETV3,
MICU2, LIN54, GMEB1, MAP3K4, DDX51, FBXW2, ADSS2, UTP15, ATF1, CDC27, MAPK6, RC3H1, TXLNG, PPP2R2A, FOXK2, IQCB1, NCBP2, USPL1, PLEKHA3, FAM114A2, DENND4A, KDM2A, TMEM267, ZBTB2, GPATCH2,
LSG1, MCPH1, BMS1, NOP58, XPO5, CCNT2, PHACTR4, TGS1, MTREX, CHORDC1, POGK, WDR45B, USP15, METTL4, RNF2, ATE1, MOB4, FEM1B, NUFIP2, MIER1, ZUP1, TOPBP1, POGLUT1, RBM12, LTV1,
SENP5, AASDHPPT, WDR20, DESI2, ANKRD13C, FAM135A, TIPRL, RCOR1, RBM8A, ZNF468, TRIM13, NKRF, PALB2, NIPBL, SCAF4, ACTR3B, TULP4, TFAM, CDKN2AIP, RNGTT, BUB3, ZNF451, CWC25, CRY1, RPS6KB1,
GOPC, E2F4, SMAD4, TBC1D23, USP8, AGGF1, LIN7C, MED4, PITPNB, KRR1, SART3, YTHDC2, NAPG, IKZF5, NUP205, SETD2, QSOX2, NOC3L, SMC5, KICS2, NECAP1, THOC2, RIF1, MAPKAPK5, PCNX4,
LEMD3, LCORL, RLF, CNOT2, LSM8, SNRK, TSC22D2, DDX31, MAP2K4, ESCO1, WAC, ILF3, NUP160, ZNF12, DYRK1A, MRPL50, TAF2, SS18, PRPF39, SFPQ, ZNF548, LYAR, C2orf69, DNAJC27, HMGXB4,
TGDS, PDS5A, MFN1, ZRANB3, ZNF267, HNRNPA3, EWSR1, AKAP8, SUV39H2, RBM23, TRMT6, RBBP5, MOSMO, RUNDC1, REV1, ZNF143, ILKAP, POLR3E, PTPN2, AP1AR, TAF5, TXNDC12, SRRT, DCTN4, TRNT1,
SHQ1, SPTY2D1, RBAK, ZNF430, HAUS6, RABEP1, ABCE1, GATC, BLOC1S6, TNKS2, SYNJ1, GMEB2, TLK2, CSRNP2, RPF1, KLHL20, UHMK1, RBM39, VMA21, SRSF10, PURB, JOSD1, CNOT10, WDR43, ZNF207,
CCNT1, PPP2R5E, ATG16L1, CWC22, NOL8, WIPF2, CTDSPL2, WDR12, SLF1, RBM27, DCP1A, ZCCHC7, CDK12, CDK13, THAP12, SRSF4, AIMP1, ATR, SUGT1, STXBP3, CHD1, STX6, TAF4B, BAZ1B, ZNF655,
SRSF11, SMARCAD1, LARP1B, SCAF11, RAB28, THUMPD2, TRPM7, CCAR1, MTPAP, EPC1, OTULIN, RSRC2, AQR, CAND1, PNPT1, ARL13B, ZNF410, HNRNPA2B1, SEC23IP, RNF6, ESF1, TERF2, CIAO1, ZNF644, DBF4,
FNBP4, AP1G1, LTN1, NOLC1, ARID2, CAAP1, YTHDF3, NRIP1, R3HCC1L, PAXBP1, POLR3A, WAPL, PIGH, VPS54, UBE2W, ARMC1, ZNHIT6, GNAI3, AHI1, ZNF354A, GPBP1, UEVLD, WTAP, KRABD5, SLC71A2,
DDX55, ZNF721, NUP58, UBE2J1, TSN, ARIH1, PHF20L1, TADA1, ACAP2, POLD3, WDR75, SEPTIN7, UBA3, DYNC1LI1, PPFIA1, PRPF38B, NKAPD1, NFATC2IP, TGFBR1, INO80, OTUD4, MAP3K2, MRPL42, MYNN, ARFIP1,
TEX10, RRP1B, TAF4, INTS10, QSER1, ZFAND4, PWWP2A, LINS1, ZNF37A, PPP4R3B, CPSF6, COIL, UBE2K, BDP1, ATP2B1, EMC1, USP37, LATS1, CLDND1, NSUN4, POLR2D, KRIT1, EXOSC2, TENT4B, SRSF3,
CAPZA1, RSBN1, ORC2, USP47, FARP2, G3BP1, IWS1, SYNCRIP, ZNF202, DDX20, MAP3K7, ATAD2B, RBM26, SENP1, SETD6, AKIRIN1, RABL3, DDX52, CEP20, NSD3, DDX18, COG3, DEK, KBTBD2, CREB1,
CLOCK, PIBF1, INO80D, SLC71A1, RAPGEF6, NDC1, MIER3, NCBP3, ZNF749, UHRF2, TAF1A, NUS1, MIS12, PRKRA, GDAP2, SLTM, VCPKMT, DIMT1, BRIX1, DNAJC2, ING3, TRIM44, ZNF800, ADNP, FBXO28,
RUBCN, TMEM248, MPHOSPH10, MBD2, RBM17, TOP1, ALG13, NSUN2, CUL4A, GMPS, UTP25, ZNF654, ETNK1, AFTPH, RRN3, SREK1, ZNF180, PPP1R15B, UTP18, ZCCHC10, ELOA, HNRNPH3, QTRT2, SRFBP1, SMC6,
PSMD5, ATP11C, DCAF13, FAF2, ZNF326, ZZZ3, C5orf24, CEP76, KANSL2, CEBPZ, NCOA5, NEMF, TMF1, SF1, C5orf15, DNAJC16, TASOR, LRIF1, PCID2, RFWD3, CAMSAP2, PPP4R2, TBK1, UBXN4, PPIL4,
ZC3H11A, NFKB1, CEP135, SBNO1, SP4, ANKRD17, ANAPC1, RMC1, XPO4, STYX, RBM22, SFSWAP, ZNF121, RPP14, CBFB, FYTTD1, MED6, HSPA14, TCERG1, PPIG, RAF1, ZNF398, TEX30, MED17, BTBD7,
PRRC2C, UFM1, MTA2, HNRNPH1, ZNF28, SPRTN, SLC30A7, TRAPPC8, FAM133B, PAXIP1, SMURF2, RYBP, SHLD2, NELFCD, TASOR2, CNOT6, BAZ1A, ZNF140, LARP4, CHTOP, PPHLN1, NAA16, NUP98, SIKE1, RC3H2,
KIN, STT3B, MTMR9, MAP4K5, USP7, WDR89, ATXN7, SP3, RBMX, WDR47, NIFK, TENT4A, PPP4R3A, ATP6V0A2, TRAPPC10, C10orf88, PPAT, WHAMM, USP1, STK26, DDX27, FBXO5, ZFP91, KIF2A, RALGAPB,
AIRIM, TRA2B, XPOT, AGTPBP1, NUP155, NGDN, RPAP2, COG2, E2F6, RBM28, SPAST, ZNF562, SACM1L, SLC30A6, DHX33, TMEM33, SREK1IP1, PIKFYVE, ZNF146, ELK4, CHD9, PDE12, INTS6, WDR33, PDCD2,
EXOSC3, WDR36, TUBGCP4, TAF1D, ZNF184, UBA2, VHL, ARK2N, NFXL1, HNRNPU, DHX15, AGO2, MAPK8, NPAT, GAPVD1, CSPP1, GTPBP4, MOB1A, SLC39A6, ERVK3-1, CNOT7, HNRNPD, DUSP12, NDEL1, RANBP2,
BTF3L4, HNRNPDL, LRRC40, RIOK1, YAF2, ANKRD49, RSBN1L, YTHDF1, SLC35A3, MTRR, PCBP2, KPNA1, FBXO42, GPATCH11
